Organism: Homo sapiens
Source: GenCC gene-disease validity submissions

Genes (1):
- DEGS1 (delta 4-desaturase, sphingolipid 1): moderate (autosomal recessive, Ambry Genetics); definitive (autosomal recessive, ClinGen) PMID:11937514 PMID:30620337; strong (autosomal recessive, Illumina) PMID:30620337 PMID:30620338; strong (autosomal recessive, Labcorp Genetics (formerly Invitae)) PMID:30620337 PMID:30620338; 2 more

Disease: leukodystrophy, hypomyelinating, 18
Identifier: MONDO:0032730
